regulation of blood vessel remodeling
Macaca mulatta, Gene Ontology annotations

Any process that modulates the rate, frequency or extent of blood vessel remodeling, the reorganization or renovation of existing blood vessels.

Identifier: GO:0060312
Synonyms: regulation of blood vessel remodelling
Parent terms: is a regulation of anatomical structure morphogenesis; is a regulation of tissue remodeling
Regulates: regulates blood vessel remodeling
Child terms with annotated genes: negative regulation of blood vessel remodeling (2); positive regulation of blood vessel remodeling (1)
Aspect: biological process
Evidence codes: IEA electronic annotation

Genes annotated directly (1):
- FLT4 (fms related receptor tyrosine kinase 4): involved in, IEA

Further genes annotated to more specific terms (3):
BCR CST3 HRG
